Organism: Homo sapiens
Source: Gene Ontology annotations
Aspect: biological process
Evidence codes: IBA biological aspect of ancestor; IEA electronic annotation; IMP mutant phenotype; TAS traceable author statement

Genes annotated directly (4):
- ARHGAP40 (Rho GTPase activating protein 40): involved in, TAS; IBA
- ARHGAP28 (Rho GTPase activating protein 28): involved in, TAS; IBA
- ARHGAP18 (Rho GTPase activating protein 18): involved in, IMP PMID:21865595; TAS; IBA
- ARHGAP19 (Rho GTPase activating protein 19): involved in, TAS; IBA

Genes annotated directly: involved in, TAS (65):
PLEKHG6, OBSCN, DOCK3, ARHGAP23, SWAP70, ARHGAP11A, RASGRF2, ABR, ARHGAP15, AKAP13, PLEKHG3, ARHGEF19, RHOF, ARHGAP10, DOCK2, ARHGEF40, FGD5, SRGAP2, RHOU, PLEKHG5, ARHGAP5, ARHGAP27, RALBP1, ARHGAP4, ARHGAP26,
ARHGAP9, ARHGAP30, ARHGAP6, ARHGAP8, ARHGAP31, SYDE2, BCR, ARHGAP44, SH3BP1, ARHGEF25, DEF6, STARD13, ARHGEF5, ITSN1, ARHGEF2, RHOD, KALRN, ARHGAP21, ARHGAP11B, ARHGAP1, FAM13A, SRGAP3, DLC1, NGEF, GNA13,
ARAP1, PLEKHG4, FAM13B, DNMBP, TAGAP, PLEKHG4B, ARHGAP32, ARHGEF15, DOCK8, ARHGAP39, PLEKHG1, ARHGEF17, ECT2, TRIO, ARHGEF28

Genes annotated directly: involved in, TAS; IEA (34):
- ARHGEF11 (Rho guanine nucleotide exchange factor 11)
- ARHGEF1 (Rho guanine nucleotide exchange factor 1)
- ARHGAP29 (Rho GTPase activating protein 29)
- ARHGAP22 (Rho GTPase activating protein 22)
- VAV1 (vav guanine nucleotide exchange factor 1)
- VAV2 (vav guanine nucleotide exchange factor 2)
- PREX1 (phosphatidylinositol-3,4,5-trisphosphate dependent Rac exchange factor 1)
- VAV3 (vav guanine nucleotide exchange factor 3)
- ARHGEF3 (Rho guanine nucleotide exchange factor 3)
- MYO9B (myosin IXB)
- SPATA13 (spermatogenesis associated 13)
- PREX2 (phosphatidylinositol-3,4,5-trisphosphate dependent Rac exchange factor 2)
- MYO9A (myosin IXA)
- ARHGEF4 (Rho guanine nucleotide exchange factor 4)
- CHN1 (chimerin 1)
- TIAM1 (TIAM Rac1 associated GEF 1)
- FGD2 (FYVE, RhoGEF and PH domain containing 2)
- CHN2 (chimerin 2)
- FGD4 (FYVE, RhoGEF and PH domain containing 4)
- FGD3 (FYVE, RhoGEF and PH domain containing 3)
- ARHGEF10 (Rho guanine nucleotide exchange factor 10)
- MCF2L (MCF.2 cell line derived transforming sequence like)
- ARHGAP45 (Rho GTPase activating protein 45)
- ARHGAP20 (Rho GTPase activating protein 20)
- RACGAP1 (Rac GTPase activating protein 1)
- NET1 (neuroepithelial cell transforming 1)
- ARHGEF9 (Cdc42 guanine nucleotide exchange factor 9)
- ARHGEF10L (Rho guanine nucleotide exchange factor 10 like)
- ARHGEF12 (Rho guanine nucleotide exchange factor 12)
- FGD1 (FYVE, RhoGEF and PH domain containing 1)
- GMIP (GEM interacting protein)
- ARHGAP35 (Rho GTPase activating protein 35)
- TIAM2 (TIAM Rac1 associated GEF 2)
- MCF2 (MCF.2 cell line derived transforming sequence)

Genes annotated directly: involved in, IEA (13):
- ARHGAP24 (Rho GTPase activating protein 24)
- ARHGAP25 (Rho GTPase activating protein 25)
- GARNL3 (GTPase activating Rap/RanGAP domain like 3)
- RALGAPA1 (Ral GTPase activating protein catalytic subunit alpha 1)
- RALGAPA2 (Ral GTPase activating protein catalytic subunit alpha 2)
- RALGAPB (Ral GTPase activating protein non-catalytic subunit beta)
- RAP1GAP (RAP1 GTPase activating protein)
- RAP1GAP2 (RAP1 GTPase activating protein 2)
- SIPA1 (signal-induced proliferation-associated 1)
- SIPA1L1 (signal induced proliferation associated 1 like 1)
- SIPA1L2 (signal induced proliferation associated 1 like 2)
- SIPA1L3 (signal induced proliferation associated 1 like 3)
- TSC2 (TSC complex subunit 2)

Further genes annotated to more specific terms (194):
ABCA1, ABL1, ABL2, ABRA, ADCYAP1R1, ADGRG1, ALS2, APOA1, APOC3, APOE, ARF6, ARFGAP1, ARFGEF1, ARFGEF2, ARFGEF3, ARHGAP12, ARHGAP17, ARHGDIA, ARHGDIB, ARHGEF16, ARHGEF18, ARRB1, AUTS2, BARGIN, CADM4,
CCDC125, CCL19, CCR7, CD2AP, CDC42SE1, CDC42SE2, CDKL5, CGNL1, CHORDC1, COL3A1, CRK, CRKL, CSNK1A1, CSNK1E, CTBP1, CUL3, CXCL13, CYRIB, CYTH1, CYTH2, CYTH3, CYTH4, DAB2IP, DAG1, DENND1A,
DENND3, DENND4A, DENND4B, DENND4C, DOCK10, DOCK11, DOCK6, DOCK7, DOCK9, DOK7, EPHB2, EPO, EPS8, EPS8L1, EPS8L2, EPS8L3, ERBB2, F11R, F2R, F2RL1, FBP1, FBXO8, FERMT2, FGF10, FLCN,
FNTA, FOXM1, FXR1, GABARAP, GBF1, GIT1, GIT2, GPR4, GPR55, GRB2, HEG1, HRAS, IGF1, IQSEC1, IQSEC2, IQSEC3, ITGA3, ITGAV, KANK1, KANK2, KBTBD6, KBTBD7, KCTD10, KCTD13, KIF14,
KRAS, LAMA1, LARGE1, LPAR1, LRP4, LZTR1, MADD, MAP4K4, MAPKAP1, MAPRE2, MFN2, MIR21, MIR223, MIR29B1, MMD2, MRAS, MUSK, MYOC, NGF, NOTCH1, NOTCH2, NRAS, NRP1, NTRK1, NUP62,
OGT, OPHN1, PICALM, PIK3CB, PIK3CG, PKP4, PLXNB1, PPP1CA, PPP1CB, PPP1CC, PPP2CB, PRAG1, PSD, PSD2, PSD3, PSD4, RABL3, RAC1, RAF1, RALGPS1, RALGPS2, RASA2, RASA3, RASA4, RASA4B,
RASAL1, RASAL3, RASGEF1A, RASGRF1, RASGRP1, RASIP1, RDX, RELN, RIPOR1, RIPOR2, RIT2, ROBO1, RTN4, RTN4R, SCAI, SEMA4D, SGSM3, SHOC2, SLIT2, SNTA1, SOS1, SPRY1, SPRY2, SPRY3, SPRY4,
SQSTM1, SRC, STAMBP, STARD8, STMN3, SYDE1, SYNGAP1, SYNPO2, SYNPO2L, TAX1BP3, TEK, TGFB2, TGM2, TNFAIP1, TNS3, WHR1, WNK1, WNT4, WNT5A

GO term: regulation of small GTPase mediated signal transduction
Any process that modulates the frequency, rate or extent of small GTPase mediated signal transduction.
Identifier: GO:0051056
Synonyms: regulation of small GTPase-mediated signal transduction
Parent terms: is a regulation of intracellular signal transduction
Regulates: regulates small GTPase-mediated signal transduction
Child terms with annotated genes: regulation of ARF protein signal transduction (21); regulation of Rab protein signal transduction (7); regulation of Ral protein signal transduction (2); regulation of Rap protein signal transduction (3); regulation of Rac protein signal transduction (39); regulation of Rho protein signal transduction (91); regulation of Ras protein signal transduction (50); positive regulation of small GTPase mediated signal transduction (80); negative regulation of small GTPase mediated signal transduction (64)
